Organism: Homo sapiens
Source: Enrichr library Rare Diseases GeneRIF ARCHS4 Predictions
Set type: genes associated with a disease
Resource: https://www.ncbi.nlm.nih.gov/gene/about-generif

Genes (200):
RAB20, NPC1, MFSD1, FUCA1, TMEM127, TM4SF19, GPR84, APLP2, C3AR1, IRAK2, NPC2, LHFPL2, METRNL, LACTB, HK3, CYP27A1, DCSTAMP, PLEKHO2, HS1BP3, RAB31, APOC1, GPNMB, CMKLR1, MOB3C, PLXDC2,
SLC36A1, GBA1, SLC7A7, BCAP31, ASAH1, OSCAR, C5AR1, CTSA, LILRB4, SQOR, SQSTM1, CTSS, CLDN23, MARCO, FCGRT, HMOX1, HSD3B7, ATP6V0D1, GM2A, ABCD1, ADAM9, PILRA, CTSB, LRPAP1, SLC43A2,
ATP6V1B2, GSTO1, C1QC, MGAT1, ACP2, FBP1, PIK3R5, ATP6AP1, TNS3, SCPEP1, LAMP2, NAGLU, SIGLEC9, TMBIM6, NCEH1, TRPV2, SLCO2B1, SLC26A11, GGTA1P, RASSF4, CTSL, CSF1, FERMT3, CTSD, AMPD3,
SIGLEC1, ARHGAP31, MMP9, IL13RA1, HNMT, GAA, SLAMF8, MSR1, FTH1, PLD3, C2, CD4, IGF2R, TPP1, ABHD12, TYROBP, LY96, GPX1, CYFIP1, CCR1, NPL, TCN2, DRAM1, HEXB, CYP1B1,
DAB2, TSPAN4, CYBB, GLMP, SRXN1, NR1H3, STAB1, ICAM1, PKD2L1, TREM2, PSAP, PI4K2A, CCR5, ACP5, TM4SF19-DYNLT2B, CD68, ADA2, IFNGR2, CTSH, SDC2, PLAUR, FNIP2, LGMN, PLXND1, APOE,
PLA2G7, IFI30, FAM20C, LIPA, KCNJ5-AS1, ANXA5, IER3, GRN, SPSB1, SLC15A3, SIRPA, SLC37A2, KIAA0930, FTL, MAN2B1, TMEM51, TBC1D2, FPR3, FLVCR2, CD14, MMP14, CEBPB, MS4A7, CAPG, RAB7B,
EMILIN2, RP11-295K3.1, CSF1R, ITGAM, NUCB1, FCER1G, HS3ST2, CD63, SPHK1, ADAP2, LAMP1, NINJ1, KCNK13, LILRB5, MERTK, TOM1, MAFB, FOLR2, GLA, CD163, NEK6, IL1RN, OCSTAMP, LACC1, MS4A4A,
CD84, OSGIN1, RNASE1, CXCL16, TNFSF13, FKBP15, PLTP, HEXA, MAPK13, VSIG4, CREG1, FUCA2, MRC1, GNS, C1QA, S100A11, VAT1, MSC, SLC49A3, SRC, MMP19, CCRL2, NAGA, TMBIM1, CTSZ

Set: Beta-galactosidase-1 deficiency
